Transcription factor: Fosb (Fos B proto-oncogene, AP-1 transcription factor subunit)
Organism: Mus musculus
Source: TFLink, small- and large-scale evidence

Targets (2508):
1700113H08Rik, 2010109A12Rik, 2310033P09Rik, 2310061I04Rik, 2410002F23Rik, 4921504E06Rik, 4930555F03Rik, 4933406P04Rik, 6820408C15Rik, 9330159F19Rik, 9430015G10Rik, 9530068E07Rik, A430033K04Rik, A730049H05Rik, A730071L15Rik, A930002H24Rik, A930033H14Rik, Aacs, Aamp, Aars1, Abcb8, Abcc5, Abhd6, Abhd8, Abi3bp,
Abitram, Abl2, Ablim2, Abraxas2, Abtb1, Acad12, Acad8, Acadsb, Acan, Acbd6, Acd, Acly, Acot10, Acot13, Acot8, Acsl3, Actb, Actg1, Actn4, Adam10, Adam22, Adamtsl2, Adamtsl4, Adar, Adat1,
Adat2, Adat3, Add3, Adgra1, Adgrg1, Adgrl1, Adgrl3, Adnp2, Adora1, Adpgk, Adra1a, Adrm1, Afg2a, Agfg2, Agpat1, Agpat4, Agtrap, Ahcy, Ahcyl2, Ahdc1, Ahi1, Ahsa1, Aig1, Ak8, Akap1,
Akap6, Akap8l, Akirin1, Akirin2, Akt1s1, Aldh18a1, Aldh3a2, Aldoa, Alg12, Alg8, Alkbh4, Aloxe3, Alyref2, Amd1, Ammecr1l, Amotl2, Amph, Anapc15, Anapc5, Ank2, Ank3, Ankef1, Ankmy1, Ankmy2, Ankrd10,
Ankrd16, Ankrd17, Ankrd24, Ankrd28, Ankrd40, Ankrd42, Ankrd50, Anks1b, Ano10, Anp32e, Antxr2, Ap1g1, Ap1s1, Ap2m1, Ap2s1, Ap3d1, Aplf, Aplp2, Apoo, App, Appl1, Arf3, Arf4, Arfgap2, Arfgef3,
Arfip1, Arhgap18, Arhgap21, Arhgap26, Arhgap32, Arhgap35, Arhgap4, Arhgdia, Arhgef26, Arid1a, Arid4a, Arid5a, Arih1, Arl14ep, Arl15, Arl16, Arl2, Arl4a, Arl4d, Arl6ip1, Arl6ip5, Armcx1, Arpc3, Arrdc3, Arsj,
Asah1, Asap1, Asb15, Asb6, Ash2l, Asic2, Asl, Asnsd1, Asph, Asxl1, Atf1, Atf2, Atf3, Atf6, Atg101, Atg14, Atg3, Atg4d, Atg5, Atl2, Atl3, Atosa, Atp11b, Atp11c, Atp13a1,
Atp1a1, Atp1a3, Atp1b1, Atp1b2, Atp2a2, Atp2b1, Atp2b2, Atp5f1a, Atp5f1d, Atp5mc1, Atp5mc3, Atp5mj, Atp5pb, Atp6v0e, Atp6v1b2, Atp6v1h, Atp8b2, Atp9b, Atxn2, Atxn3, Atxn7l2, AU040320, AU041133, Aup1, Axin2,
Azi2, Azin1, Azin2, B230307C23Rik, B3galt4, B3galt6, B3gat3, B4galnt4, Bach1, Bach2, Baiap2, Banp, Bbof1, Bbs5, Bbs7, Bbx, BC049762, BC051142, Bcar3, Bcas2, Bcl2l12, Bcl6, Bclaf1, Bdnf, Bdp1,
Bhlhb9, Bhlhe22, Bicd2, Birc5, Blcap, Bltp1, Bmpr2, Bms1, Bod1, Bola1, Borcs6, Bptf, Braf, Brca1, Brd2, Brd3, Brd4, Brinp1, Brsk2, Btaf1, Btbd1, Btbd10, Btbd9, Btf3l4, Btg1,
Btg2, Btrc, Bub3, Bud31, Bzw1, C1galt1c1, C1ql3, C8g, Ca11, Cabp1, Cabyr, Cacna1b, Cacna1c, Cacnb4, Cacng3, Cacul1, Cacybp, Cadm1, Cadm3, Calcoco1, Calm1, Calm2, Calm3, Calr, Calu,
Caly, Camk2b, Caml, Camsap2, Camta1, Canx, Capn10, Capn15, Caprin1, Carmil1, Casc3, Cbarp, Cblb, Cbll1, Cbx1, Cbx5, Ccdc107, Ccdc137, Ccdc163, Ccdc18, Ccdc184, Ccdc186, Ccdc191, Ccdc22, Ccdc50,
Ccdc62, Ccdc80, Ccdc85b, Ccdc88a, Ccdc92, Ccn3, Ccng1, Ccng2, Ccni, Ccnt1, Ccnt2, Ccnyl1, Ccpg1, Cct8, Cd81, Cdadc1, Cdan1, Cdc40, Cdc42, Cdc42se2, Cdca3, Cdh1, Cdh10, Cdh13, Cdh18,
Cdip1, Cdk10, Cdk13, Cdk14, Cdk16, Cdk17, Cdk2ap1, Cdk5, Cdkal1, Cdkl5, Cdkn2aip, Cdpf1, Celf2, Celf3, Celf4, Celf5, Celf6, Cemip2, Cenpt, Cenpu, Cep112, Cep128, Cep290, Cep295, Cep76,
Cep78, Cep95, Cep97, Cept1, Ces1a, Cetn4, Cfap251, Cfap54, Cfap97, Cfl1, Cgref1, Chchd7, Chd2, Chek2, Cherp, Chga, Chka, Chmp2a, Chmp4b, Chmp7, Cic, Cilk1, Cirbp, Cited2, Ckb,
Clba1, Clcc1, Clcn3, Clcn4, Clcn6, Clcn7, Cldn12, Cldnd1, Clic4, Clint1, Clip1, Clk2, Clk4, Clp1, Clpb, Clstn3, Cltb, Cltc, Clu, Cnih4, Cnn3, Cnot2, Cnot6l, Cnppd1, Cnrip1,
Cntn6, Col27a1, Col2a1, Commd1, Commd2, Commd5, Cop1, Copb2, Cops2, Cops3, Cops7a, Coq5, Coq8b, Coro1a, Cox11, Cox5a, Cox7c, Cpd, Cpeb2, Cpne6, Cpsf3, Cpsf4, Cr2, Crat, Crcp,
Creb1, Creb5, Creld2, Crem, Crls1, Crtc2, Crtc3, Cry1, Csmd2, Csnk1a1, Csnk1d, Csnk1g2, Csnk1g3, Csnk2a1, Csnk2b, Csrnp2, Csrnp3, Cstb, Ctc1, Ctdp1, Ctnnb1, Ctps1, Ctsd, Ctsl, Cttnbp2,
Ctu1, Cux2, Cx3cl1, Cxadr, Cxxc1, Cyb561d2, Cyb5a, Cyfip1, Cyp51, Cyria, Cyth2, Czib, D2hgdh, D3Ertd751e, D5Ertd579e, Daam1, Daglb, Dap, Dapk3, Dbnl, Dcaf1, Dcaf10, Dcc, Dclk1, Dcun1d2,
Dcun1d3, Dcun1d5, Ddi2, Ddit3, Ddit4, Ddit4l, Ddr1, Ddrgk1, Ddx19a, Ddx21, Ddx23, Ddx31, Ddx39b, Ddx3x, Ddx50, Dennd10, Dennd11, Dennd5a, Dennd5b, Des, Desi2, Dffa, Dgat1, Dgat2, Dgcr6,
Dhcr24, Dhcr7, Dhx16, Dhx32, Dhx37, Dhx40, Dhx9, Dixdc1, Dlgap2, Dlgap4, Dlk2, Dlx5, Dmtf1, Dmtn, Dmxl1, Dnaaf1, Dnaaf19, Dnah7a, Dnah9, Dnai7, Dnaja1, Dnajb2, Dnajb4, Dnajb5, Dnajb6,
Dnajb9, Dnajc12, Dnajc14, Dnajc18, Dnajc27, Dnm2, Dnm3, Dnttip2, Dock10, Dock9, Dolk, Dph5, Dpp9, Dpysl4, Dpysl5, Dr1, Dram2, Drg1, Dstn, Dtymk, Dusp1, Dusp11, Dusp14, Dusp16, Dusp4,
Dusp6, Dusp8, Dux, Dvl2, Dync1i2, Dync2h1, Dynll2, Dynlt1, Dyrk1a, Eapp, Ebp, Ece2, Echdc3, Ecpas, Edem2, Edf1, Edil3, Edrf1, Eef1a1, Eef1akmt4, Eef1d, Eef2, Efna1, Efnb2, Eftud2,
Egfr, Egln2, Egr1, Eid2, Eif1, Eif1b, Eif3a, Eif3i, Eif3j1, Eif4a1, Eif4a2, Eif4e, Eif4e2, Eif4h, Elapor2, Elavl2, Elavl3, Elavl4, Elk4, Ell2, Elmo1, Elmod2, Elovl4, Elovl5, Elovl6,
Elp1, Emp1, Enah, Enc1, Enkd1, Enkur, Enpp5, Enthd1, Entpd6, Eny2, Ep400, Epb41l1, Epc1, Epha4, Ephx4, Epm2aip1, Epo, Eprs1, Eps8, Erc1, Ercc1, Ercc5, Ercc6l, Ercc6l2, Erg28,
Ergic1, Ern1, Ero1a, Errfi1, Etfrf1, Etl4, Etv3, Ewsr1, Exoc6b, Exosc1, Ezh2, Ezr, F3, Fabp5, Fads2, Faf1, Fam107a, Fam107b, Fam110b, Fam131a, Fam151b, Fam162a, Fam168a, Fam216a, Fam222a,
Fam3a, Fam53a, Fam53c, Fam72a, Fam90a1b, Fam98a, Fastkd1, Fbf1, Fbh1, Fbxl3, Fbxl4, Fbxl5, Fbxo33, Fbxo46, Fbxo9, Fbxw11, Fbxw5, Fbxw7, Fbxw9, Fdft1, Fdps, Fdx1, Fdxacb1, Fem1a, Fem1b,
Fgd4, Fgf14, Fgf9, Fgfr1, Fh1, Fhod1, Fis1, Fkbp3, Flna, Flnb, Flot1, Flrt3, Flvcr1, Flvcr2, Flywch1, Fnbp1l, Fnbp4, Fndc1, Fndc7, Fndc9, Fnip1, Focad, Fos, Fosb, Fosl2,
Foxn3, Foxo3, Foxp2, Foxp4, Frat1, Fryl, Fscn1, Fth1, Ftl1, Fubp1, Fundc1, Fus, Fut10, Fut8, Fyco1, Fyttd1, Fzr1, G3bp2, Gabarap, Gabbr1, Gabpb1, Gabrg3, Gad1, Gadd45a, Gadd45b,
Gadd45g, Gak, Galk2, Galnt11, Gapdh, Garem1, Garre1, Gart, Gas2l1, Gatd1, Gatd3a, Gclc, Gcnt2, Gdap2, Gdf9, Gdi2, Gdpd1, Gdpd5, Gemin6, Gen1, Gfm2, Gfus, Gga2, Ggn, Gin1,
Gipr, Gla, Glcci1, Glod4, Gls, Glul, Glyr1, Gm10549, Gm10643, Gm10941, Gm11146, Gm13889, Gm16223, Gm20390, Gm21992, Gm26938, Gm29609, Gm3625, Gm4131, Gm43552, Gm43720, Gm43738, Gm5113, Gm5444, Gm5475,
Gm5617, Gm7008, Gm9903, Gm9958, Gmpr2, Gnas, Gnb2, Gng4, Gnpat, Golga2, Gorasp2, Gosr2, Gpaa1, Gpank1, Gpat3, Gpatch11, Gpatch8, Gpbp1, Gpc2, Gphr, Gpn3, Gpr108, Gpr137c, Gpr151, Gpr158,
Gpr19, Gpr88, Gpsm1, Gpt2, Gramd1b, Grb10, Grcc10, Gria1, Gria2, Grin1, Grina, Grk4, Grm7, Grpel2, Gse1, Gsk3a, Gsk3b, Gspt1, Gstm1, Gsto1, Gstz1, Gtf2a1, Gtf2b, Gtf2e2, Gtf2h4,
Gtf2h5, Gtf3c1, Gtf3c2, Gtf3c4, Gtf3c6, Gtpbp2, Gtpbp8, Gucy1b1, Guk1, Gys1, Gzmk, H1f1, H1f2, H1f3, H1f4, H2ac11, H2ac13, H2ac15, H2ac22, H2ac23, H2ac25, H2ac4, H2ac6, H2ac7, H2ac8,
H2ax, H2az1, H2bc18, H2bc27, H2bc7, H3-3a, H3c1, H3c2, H4c1, Hacd2, Hacd3, Harbi1, Haspin, Haus2, Hax1, Hbegf, Hdac5, Hdac6, Hdac9, Heatr3, Heatr5b, Helq, Herc1, Herc2, Herc3,
Herc4, Herpud1, Herpud2, Hes1, Hes5, Hexim1, Hgs, Hif1a, Higd2a, Hint1, Hip1, Hist1h2ap, Hivep2, Hlcs, Hmbox1, Hmgb1, Hmgcr, Hmgcs1, Hmgn2, Hmgn3, Hnrnpa0, Hnrnpa1, Hnrnpa2b1, Hnrnpa3, Hnrnpab,
Hnrnpc, Hnrnpd, Hnrnpf, Hnrnph1, Hnrnph2, Hnrnpl, Hnrnpr, Hnrnpu, Hnrnpul1, Hnrnpul2, Homer1, Hpcal4, Hps3, Hs3st2, Hscb, Hsd11b1, Hsd17b12, Hsd17b7, Hsdl1, Hsf2bp, Hsp90aa1, Hsp90ab1, Hsp90b1, Hspa13, Hspa5,
Hspa8, Hspa9, Hspb3, Hspb6, Hspb7, Hspbap1, Hsph1, Htra2, Huwe1, Hyal2, Hycc2, Hyls1, Hypk, Iars1, Iars2, Ice2, Id2, Id4, Idh1, Idi1, Ier2, Ier5, Ier5l, Ifrd1, Ifrd2,
Ift20, Ift38, Iftap, Igsf9b, Ikbkg, Ikzf5, Il15ra, Il1rap, Impdh2, Ina, Ing1, Ing2, Ing3, Inhca, Insig1, Insig2, Ints10, Ints2, Ints4, Ints6, Ints6l, Ints9, Ip6k1, Ipmk, Ipo4,
Ipo5, Ippk, Iqcg, Irf2bp2, Irf2bpl, Irf3, Irs2, Ist1, Isy1, Itch, Itfg2, Itgb1bp1, Ivns1abp, Jagn1, Jak2, Jarid2, Jmjd1c, Jmjd4, Josd2, Jpt1, Jun, Junb, Kansl1l, Kansl3, Kash5,
Kat2b, Kat6a, Kat8, Katnip, Kbtbd7, Kcnb2, Kctd10, Kctd12, Kctd5, Kdm1a, Kdm1b, Kdm3a, Kdm4b, Kdm4c, Kdm5a, Kdsr, Khdrbs1, Kiaa0895, Kif13b, Kif1a, Kif1b, Klc1, Klf13, Klf4, Klf7,
Klf9, Klhdc10, Klhdc2, Klhdc4, Klhl11, Klhl21, Klhl22, Klhl24, Klhl29, Klhl3, Klhl4, Kmt2a, Kmt2e, Kntc1, Kpna2, Kpna4, Kremen1, Krr1, Krtap1-5, Krtap2-22, Lactb2, Lamp1, Lamp2, Lamtor1, Lamtor2,
Lancl2, Laptm4a, Large1, Larp4b, Larp7, Lbh, Lbr, Lcmt1, Lcmt2, Lcor, Lcp2, Ldha, Ldhb, Ldlr, Leng8, Leprotl1, Letm2, Lgals3, Lgals7, Lhx6, Lias, Limch1, Lman1, Lmbrd1, Lmna,
Lmnb2, Lmo3, Lnpep, Lpin1, Lratd1, Lrfn5, Lrg1, Lrif1, Lrig2, Lrp10, Lrpap1, Lrpprc, Lrrc24, Lrrc26, Lrrc28, Lrrc46, Lrrc49, Lrrc4c, Lrrc57, Lrrc8a, Lrrc8b, Lrrc8d, Lrrtm1, Lrsam1, Lrtm2,
Lrwd1, Lsm14a, Luc7l2, Luc7l3, Ly6h, Lyrm7, Lysmd3, M6pr, Maco1, Macrod2, Mad2l1bp, Maf1, Maff, Mafk, Maged1, Mageh1, Magel2, Mak16, Maml1, Man1a2, Manf, Map1a, Map1lc3b, Map2, Map2k1,
Map2k6, Map3k2, Map7d1, Map9, Mapda, Mapk1, Mapk10, Mapk1ip1, Mapk4, Mapk6, Mapkapk2, Mapkapk3, Mapkbp1, Mapre1, Mapre2, Marcksl1, Mars1, Mars2, Mast2, Mast4, Mastl, Mat2a, Mat2b, Matk, Matr3,
Max, Mbd3, Mbnl2, Mcee, Mcl1, Mcoln1, Mdc1, Mdga1, Mdh2, Mdm2, Mdn1, Med14, Med21, Med22, Med27, Med29, Mef2a, Mef2d, Mepce, Mest, Metap2, Mettl16, Mettl9, Mex3b, Mfap3,
Mfsd11, Mgat1, Mgat2, Mgat4a, Mgat4b, Mgme1, Mib1, Micall1, Micos10, Micos13, Micu1, Micu3, Mideas, Midn, Mif, Mindy2, Mitd1, Mix23, Mknk2, Mkrn1, Mlh1, Mlip, Mllt3, Mlxip, Mmab,
Mmachc, Mmadhc, Mmd2, Mmp2, Mms19, Mn1, Mnat1, Mnt, Moap1, Mogat1, Mogs, Morc3, Morf4l1, Morf4l2, Morn1, Mpdu1, Mpdz, Mphosph10, Mpnd, Mpped2, Mpz, Mpzl1, Mrfap1, Mrgbp, Mrm3,
Mrpl10, Mrpl12, Mrpl16, Mrpl2, Mrpl30, Mrpl34, Mrpl39, Mrpl41, Mrpl57, Mrps18a, Mrps18b, Mrps18c, Mrps25, Mrps27, Mrtfb, Msl1, Msl2, Msmo1, Mtcl1, Mtcl3, Mtdh, Mterf3, Mtf1, Mtf2, Mtfr1l,
Mthfr, Mtmr12, Mtmr6, Mtr, Mttp, Mtx1, Mus81, Mutyh, Mvk, Mxd1, Mxi1, Myadm, Mybphl, Mycn, Myh10, Myl6, Mylip, Mynn, Myo1h, Mypop, Mysm1, Myt1l, N4bp2l2, Naa10, Naa12,
Naa25, Nab2, Nabp1, Nacc2, Naf1, Nagk, Nap1l5, Napa, Napb, Nars1, Nars2, Nasp, Nbr1, Ncan, Ncapg2, Ncdn, Ncf2, Ncln, Ncoa2, Ncoa6, Ndel1, Ndfip1, Ndrg4, Ndst3, Ndufa10,
Ndufa12, Ndufa5, Ndufa7, Ndufaf3, Ndufb3, Ndufv1, Neb, Nebl, Nectin1, Nedd8, Nedd9, Nefl, Nefm, Nek11, Nek9, Neu2, Neurod2, Nf1, Nfat5, Nfatc2ip, Nfia, Nfic, Nfil3, Nfix, Nfkbid,
Nhlrc3, Niban2, Nicol1, Nipa2, Nit1, Nkiras1, Nkrf, Nktr, Nlgn2, Nme1, Nme2, Nme6, Nnat, Nol4, Nol9, Nomo1, Nop10, Nop14, Nop16, Nop2, Nop56, Nop58, Npas4, Npdc1, Npm1,
Nprl2, Nprl3, Npsr1, Nptn, Nptx1, Nr4a1, Nr4a3, Nrbp1, Nrdc, Nrep, Nsa2, Nsd3, Nsfl1c, Nsl1, Nsmce1, Nsun4, Nt5c2, Nthl1, Ntn3, Ntrk2, Nucleolin, Nudt13, Nudt18, Nudt6, Nudt9,
Nufip2, Nup188, Nupr2, Nxf1, Ocel1, Odc1, Odr4, Oga, Opa3, Optc, Or10aa1, Or10d3, Or10j27, Orc5, Orc6, Osbpl2, Osbpl8, Osbpl9, Oser1, Ostc, Otub1, Otud7a, Ovca2, Oxld1, P2rx4,
P4ha1, P4hb, Pa2g4, Pabir1, Pabpc1, Pacrg, Pacrgl, Paf1, Pafah2, Pag1, Paip2, Pak1, Pak3, Pak6, Pakap, Pam, Pan3, Pard3, Pard6a, Park7, Parp2, Parp8, Pate2, Patl1, Patz1,
Paxbp1, Paxip1, Paxx, Pbrm1, Pcbp1, Pcca, Pcdh1, Pcdh10, Pcdh15, Pcdh17, Pcdh8, Pcdh9, Pcdhgc5, Pcf11, Pcif1, Pcm1, Pcmtd1, Pcna, Pcsk1, Pcsk2, Pcsk5, Pcyt1a, Pcyt2, Pdap1, Pdcd10,
Pdcd7, Pde1a, Pde4d, Pdik1l, Pdss1, Pdzrn3, Peg10, Peg3, Peli1, Peli2, Pelo, Pemt, Per1, Pex13, Pex3, Pex5, Pfdn2, Pgam1, Pgap2, Pgap4, Pgls, Pgm3, Pgrmc1, Phb1, Phc3,
Phf12, Phf13, Phf20, Pias4, Picalm, Pierce2, Pigp, Pigz, Pik3c2a, Pik3r1, Pik3r2, Pik3r3, Pikfyve, Pinx1, Pisd, Pitpna, Pitpnc1, Pitrm1, Pkia, Pknox2, Pla2g7, Plaa, Plag1, Plagl1, Plat,
Plcl1, Plekha1, Plekha4, Plekha7, Plin3, Plk2, Plk3, Plod3, Plpp3, Plppr2, Pmaip1, Pmvk, Pnkd, Pnma8b, Pnn, Pnpla7, Pnrc1, Pofut2, Polb, Poldip2, Poldip3, Polg2, Polh, Polm, Polr1c,
Polr1d, Polr1f, Polr1g, Polr1h, Polr1has, Polr2a, Polr2f, Polr2j, Pomgnt1, Pomp, Pop5, Popdc2, Por, Pot1a, Pou2f1, Pou3f3, Pou6f1, Ppa2, Ppcdc, Ppdpf, Ppfia2, Ppia, Ppib, Ppig, Ppm1a,
Ppm1b, Ppm1d, Ppm1g, Ppp1cb, Ppp1r10, Ppp1r11, Ppp1r13l, Ppp1r15a, Ppp1r15b, Ppp1r2, Ppp1r9b, Ppp2r2d, Ppp2r5a, Ppp2r5e, Ppp3cb, Ppp3r1, Ppp4r3a, Pprc1, Pradc1, Prcc, Prdm8, Prdx1, Prdx2, Prdx5, Prickle2,
Prkag1, Prkar1a, Prkce, Prkn, Prkx, Prmt5, Prmt6, Prmt9, Prn, Prnp, Proser1, Proser3, Prpf3, Prr11, Prrc2a, Prrc2c, Prxl2a, Pskh1, Psma5, Psma7, Psmb4, Psmd1, Psmd12, Psmd14, Psmd2,
Psmd5, Psmd6, Psme3, Psmf1, Psmg1, Psmg2, Psmg3, Psmg4, Ptbp1, Ptcd1, Ptcd2, Ptdss2, Pten, Ptma, Ptp4a1, Ptpa, Ptpn12, Ptpn5, Ptprd, Ptprg, Ptprn, Ptrh2, Pum1, Pum2, Pura,
Pus1, Pus10, Pvr, Pxk, Pym1, Qars1, Qser1, Qtman, Qtrt2, R3hdm1, R3hdm2, Rab10, Rab11a, Rab11b, Rab11fip3, Rab13, Rab18, Rab1a, Rab21, Rab23, Rab2b, Rab35, Rab39b, Rab3d, Rab5b,
Rab6a, Rab8b, Rabac1, Rabep1, Rabgap1, Rabgef1, Rabggtb, Rabl3, Rac1, Rack1, Rad23b, Rad9b, Rai1, Ralbp1, Ralgapa2, Raly, Ranbp1, Ranbp10, Ranbp6, Rangap1, Rap1gds1, Rapgef2, Rara, Rasgrp3, Rb1cc1,
Rbbp4, Rbbp6, Rbbp9, Rbl1, Rbm14, Rbm15, Rbm25, Rbm33, Rbm34, Rbm39, Rbm4, Rbm4b, Rbm7, Rbmx, Rbmxl1, Rbpj, Rcan1, Rcan2, Rcan3, Rcbtb2, Rcc1, Rccd1, Rcl1, Rcor3, Rdh11,
Rdm1, Recql5, Rela, Rell2, Rer1, Rere, Retreg2, Rev3l, Rexo2, Rfc1, Rfx1, Rfx5, Rfx7, Rgl1, Rgmb, Rgs12, Rgs2, Rgs3, Rgs4, Rhbdd3, Rheb, Rhoa, Rhob, Rhobtb2, Rhoq,
Ric8b, Rimbp2, Rin1, Riox1, Rlf, Rmc1, Rmdn3, Rmnd5a, Rnaseh2a, Rnasek, Rnd1, Rnd3, Rnf103, Rnf114, Rnf121, Rnf150, Rnf157, Rnf185, Rnf187, Rnf19a, Rnf217, Rnf34, Rnf44, Rnf5, Rnf6,
Rnft1, Rnps1, Ro60, Ror2, Rpl10a, Rpl11, Rpl12, Rpl13, Rpl13a, Rpl14, Rpl15, Rpl17, Rpl18, Rpl22, Rpl22l1, Rpl23a, Rpl24, Rpl26, Rpl27, Rpl27a, Rpl29, Rpl3, Rpl35a, Rpl36, Rpl36a,
Rpl37a, Rpl41, Rpl5, Rpl6, Rpl7, Rpl7a, Rpl8, Rpl9, Rplp0, Rpp30, Rprd1a, Rprd2, Rps11, Rps12, Rps13, Rps15, Rps15a, Rps16, Rps18, Rps19, Rps2, Rps20, Rps24, Rps26, Rps27,
Rps28, Rps29, Rps3, Rps5, Rps7, Rps8, Rps9, Rptor, Rragc, Rras2, Rreb1, Rsbn1, Rsrc2, Rsrp1, Rtel1, Rtf1, Rtn1, Rtn3, Rtn4, Rubcn, Rufy3, Runx1t1, Rusc1, Rusc2, Rwdd2a,
Rxfp1, S100pbp, Samd14, Samd8, Samm50, Sap30bp, Sart1, Sass6, Satb2, Sbf1, Sbk1, Sc5d, Scamp4, Scg3, Scg5, Sclt1, Scn1b, Scn3a, Scrib, Scrn1, Scrt2, Sdc1, Sdcbp, Sde2, Sdf2l1,
Sdf4, Sdhaf3, Sdhc, Sdk2, Sec11c, Sec23ip, Sec31a, Sec61a2, Selenot, Selenow, Septin11, Septin7, Septin9, Serac1, Serf2, Serinc1, Serinc3, Serinc4, Serpinb6a, Serpinb8, Serpini1, Sertad1, Sertad2, Sesn2, Setd1a,
Setd5, Sez6, Sf3b1, Sf3b2, Sf3b4, Sfpq, Sft2d1, Sgce, Sgip1, Sgk3, Sh3bgrl3, Sh3bp4, Sh3d19, Sh3rf3, Shank2, Sharpin, Shb, Shc3, Shfl, Shld1, Sik2, Sike1, Sipa1l1, Sirt1, Ska2,
Ska3, Skida1, Skp1, Slbp, Slc10a6, Slc10a7, Slc16a1, Slc16a13, Slc16a9, Slc19a2, Slc19a3, Slc1a1, Slc1a4, Slc20a1, Slc22a17, Slc25a10, Slc25a25, Slc25a3, Slc25a4, Slc25a45, Slc25a51, Slc28a3, Slc29a4, Slc2a3, Slc2a8,
Slc30a9, Slc35a5, Slc35f5, Slc35h1, Slc38a1, Slc38a2, Slc38a6, Slc41a1, Slc49a4, Slc4a2, Slc61a1, Slc6a15, Slc6a17, Slc6a8, Slc75a1, Slc7a1, Slc7a11, Slc7a5, Slc9a1, Slc9d1, Slco3a1, Slx9, Smarcad1, Smarcal1, Smarcb1,
Smarcc2, Smc3, Smchd1, Smg5, Smg7, Smim13, Smim14, Smim18, Smim30, Smim33, Smim5, Smim7, Smim8, Smpd3, Smyd4, Snap25, Snap47, Snapc1, Snapc3, Snapc5, Snapin, Snd1, Snrk, Snrnp70, Snrpb,
Sntg1, Snupn, Snx1, Snx16, Snx18, Snx25, Snx27, Snx5, Soat1, Socs5, Son, Sorcs3, Sox11, Sox4, Sox9, Sp1, Spaca6, Spaca9, Spag4, Spag9, Spast, Spata4, Spata45, Spcs2, Sphk2,
Spindoc, Spink13, Spock1, Spock2, Spred3, Spry1, Spry4, Spryd4, Spsb1, Sptan1, Sptbn1, Sptlc2, Spty2d1, Sqle, Sqstm1, Srgap2, Srp19, Srpk1, Srpk2, Srrm3, Srrm4, Srsf1, Srsf2, Srsf3, Srsf5,
Srsf6, Srsf7, Srsf9, Srxn1, Ss18l1, Ssbp2, Ssc5d, St13, St18, St3gal2, St7, St8sia4, Stag3, Stam, Stam2, Stard3nl, Stard5, Stard7, Stc1, Stip1, Stk25, Stk4, Stk40, Stmn1, Stmn2,
Stoml1, Stradb, Strap, Strip1, Stum, Stx12, Stx4a, Stx6, Stxbp1, Stxbp4, Stxbp6, Styxl1, Sub1, Sugt1, Sult2b1, Sun2, Susd6, Sv2c, Swi5, Swt1, Syp, Syt1, Syt3, Syt4, Syt5,
Tac1, Tacc3, Tada1, Taf12, Taf13, Taf15, Taf1d, Taf4, Taf4b, Taf5, Taf6, Taf6l, Tafa1, Tamalin, Tarbp2, Tas1r1, Tasp1, Tatdn3, Tax1bp1, Tbc1d17, Tbc1d20, Tbc1d22a, Tbc1d24, Tbc1d31, Tbc1d9,
Tbcc, Tbce, Tbl3, Tcaf1, Tcf12, Tcf4, Tcta, Tdp2, Tdrd9, Tdrkh, Tecr, Tefm, Tenm4, Tesk1, Tex14, Tex9, Tfcp2, Tfg, Tfrc, Tgds, Tgfbr1, Tgoln1, Tgs1, Them4, Themis3,
Thnsl1, Thrap3, Thtpa, Thyn1, Tigar, Tigd5, Timm13, Timm21, Timm22, Timm44, Timmdc1, Tiparp, Tiprl, Tlcd2, Tle4, Tll2, Tm7sf2, Tm9sf2, Tmbim6, Tmco1, Tmco6, Tmed5, Tmed9, Tmeff2, Tmem109,
Tmem11, Tmem115, Tmem120b, Tmem129, Tmem132a, Tmem151a, Tmem175, Tmem179b, Tmem18, Tmem183a, Tmem198b, Tmem223, Tmem234, Tmem245, Tmem256, Tmem38a, Tmem39a, Tmem65, Tmem68, Tmod3, Tmsb10, Tmsb4x, Tmt1a, Tmtc3, Tmx1,
Tmx4, Tnc, Tnfaip1, Tnfaip3, Tnfaip6, Tnfaip8l1, Tnfrsf21, Tnfrsf9, Tnik, Tnip1, Tnpo1, Tnpo3, Tnrc18, Tnrc6b, Tob1, Tob2, Toe1, Tomm20, Tomm40, Tomm40l, Tomm7, Top1, Top2b, Top3b, Topbp1,
Tor1aip1, Tor1aip2, Tor1b, Tox2, Tox4, Tp63, Tpbg, Tpk1, Tpp2, Tpr, Tpra1, Tra2a, Trabd, Traf7, Trak2, Trap1, Trappc14, Trappc2b, Trappc3, Trbv2, Trib1, Trim17, Trim2, Trim32, Trim35,
Trim45, Trim67, Trim9, Trir, Trmt10a, Trmt112, Trmt13, Trmt1l, Trmt2a, Trmt5, Trp53bp2, Trp53inp2, Trpc4ap, Trpm7, Tsc1, Tsc2, Tsc22d1, Tsc22d2, Tshz2, Tsnaxip1, Tspan31, Tspoap1, Tspyl4, Tspyl5, Ttbk2,
Ttc1, Ttc17, Ttc19, Ttc3, Ttc39d, Ttc41, Ttc9, Ttc9c, Tti2, Ttk, Ttll5, Tuba1a, Tuba4a, Tubb2a, Tubb2b, Tubb3, Tubb4b, Tubb5, Tubgcp5, Tufm, Tulp3, Tulp4, Twf1, Twf2, Txndc11,
Txndc12, Txndc16, Txnip, Txnl4a, Tysnd1, Tyw5, Uba1, Uba3, Uba52, Ubac2, Ubald1, Ubap2l, Ubash3b, Ubb, Ubc, Ube2b, Ube2f, Ube2g1, Ube2h, Ube2s, Ube2w, Ube2z, Ube3a, Ube3b, Ubl3,
Ubn1, Ubqln1, Ubqln4, Ubtd1, Ubtd2, Ubxn4, Uchl1, Uchl5, Ufd1, Ufl1, Ufsp1, Ufsp2, Ugcg, Ugdh, Ugp2, Ulk1, Ulk2, Unk, Upf1, Upf3a, Uqcc3, Uqcr10, Uqcrfs1, Uqcrq, Urgcp,
Usb1, Usf1, Usp10, Usp19, Usp2, Usp25, Usp29, Usp34, Usp38, Usp4, Usp5, Usp53, Usp8, Uspl1, Utp14b, Vamp4, Vars1, Vars2, Vash2, Vasp, Vat1l, Vcpip1, Vegfa, Vegfd, Vgf,
Vgll4, Vipas39, Virma, Vldlr, Vma12, Vmn2r120, Vmp1, Vpreb1a, Vps13d, Vps18, Vps25, Vps26c, Vps29, Vps35, Vps45, Vps51, Vps52, Vrk1, Vwf, Wac, Wasf1, Washc1, Washc2, Wasl, Wbp1,
Wdfy2, Wdpcp, Wdr1, Wdr13, Wdr19, Wdr26, Wdr3, Wdr31, Wdr36, Wdr37, Wdr45b, Wdr47, Wdr54, Wdr77, Wdr82, Wee2, Whamm, Wipf2, Wnk1, Wnt16, Wsb1, Wscd1, Wwox, Xbp1, Xndc1,
Xntrpc, Xpnpep3, Xpo5, Xpot, Xrcc5, Xrn1, Xrn2, Xrra1, Xylt1, Yars1, Yars2, Yeats2, Yipf2, Yipf3, Yipf7, Yme1l1, Ypel4, Ypel5, Ythdf3, Ywhab, Ywhae, Ywhag, Ywhah, Ywhaq, Ywhaz,
Yy1, Zbtb10, Zbtb18, Zbtb22, Zbtb37, Zbtb44, Zbtb8os, Zc3h10, Zc3h18, Zc3h4, Zc3h6, Zcchc14, Zcchc8, Zdbf2, Zdhhc14, Zdhhc16, Zdhhc17, Zdhhc21, Zer1, Zfand5, Zfas1, Zfp146, Zfp184, Zfp207, Zfp235,
Zfp248, Zfp260, Zfp266, Zfp267, Zfp280d, Zfp292, Zfp322a, Zfp335, Zfp346, Zfp35, Zfp354b, Zfp354c, Zfp369, Zfp36l1, Zfp385b, Zfp397, Zfp428, Zfp446, Zfp512b, Zfp523, Zfp558, Zfp57, Zfp60, Zfp637, Zfp646,
Zfp655, Zfp664, Zfp668, Zfp68, Zfp697, Zfp707, Zfp719, Zfp771, Zfp784, Zfp790, Zfp82, Zfp866, Zfp868, Zfp871, Zfp91, Zfp948, Zfp958, Zfyve1, Zgrf1, Zkscan1, Zkscan6, Zmat5, Zmym6, Znfx1, Znhit1,
Zscan20, Zscan21, Zscan22, Zswim3, Zswim6, Zswim7, Zswim8, Zwint
